Organism: Homo sapiens
Source: Enrichr library DisGeNET
Set type: genes associated with a disease
Resource: https://www.disgenet.org

Genes (205):
SALL4, HOTAIR, MIR635, MIR143, BZW2, TMEM119, HES4, SESN2, MIR302A, MALAT1, MIR330, MIR107, PCAT1, DDX46, MIR187, MIR125A, CDKN2A, YWHAZ, MIR100, ADAMTS3, MIR21, UBE2V1, ATRX, PIEZO1, MIR210,
AGTR1, MIR504, SOX2-OT, SH3GL1, MIR340, MIR155, ERCC1, MIR598, CARM1, CXCR4, ECT2, TAFAZZIN, NOB1, STIM1, NDRG1, NSD2, MIR34C, WNT2, MIR122, MIR410, MIR34A, FENDRR, CYC1, MIR19A, TEAD1,
MEG3, MSC, USP22, SKA1, NEAT1, PCYT1A, RUNX2, MIR214, FOXC2-AS1, APCDD1, HSPB3, TRIM21, TUG1, MAPK8, PIK3CB, DHX9, VEGFA, PKM, CDK5, MIR216A, DHFR, ESRRA, MIR223, MIR577, MIR200C,
SLC1A3, MIR564, ATG16L1, PCNA, ERCC3, MIR342, WDR7, MIR193A, KIT, MIR135B, HSF1, SLC19A1, PIK3CD, STING1, USP39, MAPK7, CCL5, EPAS1, CEBPA, KLF4, MIR33B, DKK1, MIR664A, PEDS1-UBE2V1, FOXO1,
HOXB7, CCN2, EDN1, MIR489, ZBTB7A, GAS5, HNF1A-AS1, COMMD3-BMI1, NSD3, MIR503, SNHG15, PVT1, STAT3, CERNA3, NNT-AS1, ACKR3, MIR96, IL1B, MIR326, ATF4, PPIG, MIR643, PLK2, E2F2, SNHG1,
STS, RSF1, MIR139, EPHA7, MIR506, PIK3CA, TBX5, NDC80, MIR491, MIR497, SOX2, CUL4A, MIR492, BAP1, ANXA2, MIR448, MIR133B, ABCB1, CXCL8, SATB2-AS1, PAX6, MIR449C, CASP3, NKD1, DDIT3,
FOS, PEDS1, XIST, KISS1, TMEM45B, MIR206, FBXW11, SNHG12, MIR208B, PROM1, TCF21, ROCK1, MIR15A, SKP2, BMP2, PIK3CG, MAP3K10, STK35, CUL1, CASC2, MIR449A, SLC3A2, SEMA6A, FOXC2, MIR148A,
ERCC2, IL6R, MIF, MIR195, HSPA5, HOXA11-AS, MIR373, MIR126, SPOCK1, LUCAT1, TP53, ZEB1-AS1, MIR221, ATIC, CASP8, EFEMP2, MIR451A, ESR1, GLI2, IL6, JAG1, MIR25, MIR335, MTDH, BECN1,
MIR486-1, DUSP1, ZEB1, WNT2B, BMI1

Set: Childhood Osteosarcoma
